Disease: Malignant neoplasm of colon and/or rectum
Species: Homo sapiens
Database: DisGeNET, all sources
UMLS: C4722085
Class: Neoplastic Process

Score 0.1 to 0.3 (227):
NAT2, AKT1, ALB, ALDH2, APC, APEX1, ATM, BAX, CCND1, BCL2, BRCA1, BRAF, BRCA2, CASP8, CASR, RUNX3, CD44, CDH1, CDKN1A, CDKN2A, CDX2, CEACAM5, CEACAM3, CEACAM7, CLDN7,
CRP, CTNNB1, CYP1A1, CYP1A2, CYP2C9, CYP2E1, DCC, ACE, NQO1, DNMT3B, DPYD, E2F1, TYMP, EGF, EGFR, EPHB2, ERBB2, ERBB3, ERCC1, ERCC2, ESR2, EZH2, FAP, FASN, FOXM1,
MTOR, GAST, GABPA, GSTM1, GSTM2, GSTP1, GSTT1, MSH6, GUCY2C, HGF, HIF1A, HMGB1, HRAS, HSP90AA1, IFI27, IFNG, IGF1, IGF1R, IGF2, IGFBP3, IL4, IL6, CXCL8, IL10, IL17A,
IRS1, JAK2, KDR, KISS1, KRAS, LEP, LGALS3, EPCAM, SMAD2, SMAD4, SMAD7, MDM2, MET, MGMT, MLH1, MMP1, MMP2, MMP7, MMP9, MRC1, MSH2, MSH3, MT-CO2, MTHFR, MUC2,
MUTYH, MYC, NFE2L2, NFKB1, NOTCH1, NRAS, OGG1, SERPINE1, ABCB1, PIK3CA, PIK3CB, PIK3CD, PIK3CG, PMS2, PPARD, PPARG, MAPK1, MAPK3, MAP2K7, PRNP, PSG2, PSMD9, PTEN, PTGS2, RAF1,
S100A4, SATB1, CXCL12, SFRP1, SFRP2, SLC2A1, SOX2, SOX9, SPP1, STAT1, STAT3, AURKA, TCF4, TCF7L2, ZEB1, TERT, TGFB1, TGFBR1, TGFBR2, TIMP1, TLR4, TNF, TP53, TP73, TWIST1,
TYMS, VDR, VEGFA, VIM, XRCC1, XRCC3, CXCR4, TFPI2, HMGA2, AXIN2, LGR5, TNKS, TNFSF10, PROM1, DCLK1, KLF4, ADIPOQ, ABCG2, CLOCK, SCO2, NDRG1, YAP1, ZNRD2, DCTN6, SEPTIN9,
SMR3B, PTP4A3, RASSF1, CHEK2, ZHX2, TBC1D9, SIRT1, SMUG1, PDCD4, HPGDS, CD274, FOXP3, TMED7, KRT20, UGT1A1, FBXW7, CHPT1, GAS5, NOD2, DHDDS, CD276, ARHGAP24, IL33, SLCO6A1, MACC1,
TICAM2, GSTK1, MALAT1, LIAT1, MIR139, MIR143, MIR145, MIR146A, MIR149, MIR150, MIR155, MIR195, MIR200C, MIR203A, MIR21, MIR23A, MIR27A, MIR30A, MIR31, MIR34A, MIR375, UCA1, HOTAIR, TMED7-TICAM2, MTCO2P12,
H3P23, H3P10

Score below 0.1, mostly text-mined (3440):
NAT1, JAG1, NR0B1, AREG, BMP4, DLD, FLT1, IL1A, ITGB1, JUN, MCC, MPZ, MUC1, NME1, ODC1, PMP22, STK11, XPC, SPHK1, NTN1, NDRG2, MIR106A, MIR17, MIR20A, MIR214,
MIR224, ALDH1A1, ALOX15, BMI1, CASP3, CDK4, COL2A1, DNMT1, FHIT, FOXO3, FOS, GLI1, GSK3B, HFE, HLA-G, HNF4A, IL1B, IL2, LCN2, SMAD3, MMP3, MMP13, MTR, MTRR, MYD88,
PAK1, PRKN, PLAU, POLE, PVT1, SNAI1, PRDX2, UNC5C, BECN1, CLDN1, PTTG1, HSPH1, USP22, ACAD8, ADIPOR1, RNF43, NEAT1, MIR148A, MIR182, MIR200B, ZFAS1, MIR497, ACTB, ANG, AQP5,
CDC42, CDK8, CDKN1B, CRYZ, MAPK14, CTLA4, CYP24A1, EPHA2, EREG, ESR1, FGFR4, FLT4, FOSB, CXCR3, HPGD, INSR, JUNB, JUND, PKM, PLA2G4A, POU5F1, MAP2K1, PROX1, PTGS1, SULT1A1,
TFF3, TGM2, THBS1, TIMP2, TLR2, XIST, KEAP1, WIF1, SNHG1, SLC12A9, NANOG, MTDH, IL17F, NLRP3, MIR126, MIR206, MIR215, MIR29A, MIR29B1, MIR29B2, MIR34B, MIR133B, MIR378A, POU5F1P4, MIR552,
ALOX5, XIAP, BIRC5, ASCL2, CAV1, CDK1, CREB1, CRK, CYP1B1, DPP4, EPHB4, EPHX1, ERCC5, GC, GH1, CXCL1, HLA-A, HMOX1, HSPA4, HSPA5, TNC, ICAM1, CCN1, LGALS4, LOX,
LRP6, NOS3, NTRK1, PCNA, PLAGL2, PLK1, POLD1, MAPK8, RAC1, RAD51, RET, CCL20, SDC2, SIX1, SKP2, SOD2, SPARC, SST, TIAM1, TIMP3, VEGFC, EZR, WNT2, AIMP2, TNFRSF10A,
CFLAR, NR1I2, MBD2, PIWIL1, GRAP2, AHSA1, KCNQ1OT1, FSTL1, SATB2, RNF19A, POLDIP2, PRPF31, GREM1, MLH3, BBC3, UGT1A7, UGT1A6, MUL1, TET1, PPP1R2C, AFAP1-AS1, FOXQ1, IL23R, CBLL2, LINC01194,
MIR106B, MIR10B, MIR140, MIR144, MIR183, MIR22, MIR17HG, MIR135B, SNHG6, POU5F1P3, CRNDE, CD24, COMMD3-BMI1, ALK, APOA1, APOE, FAS, AR, ATF3, CALR, CDX1, CHI3L1, CNR1, KLF6, COX8A,
CST1, FABP6, FGF2, FN1, XRCC6, GSTA1, HDAC2, HNRNPA1, IGFBP7, IL1RN, IL13, IL18, CXCL10, STMN1, MRE11, ABCC1, NEK2, NTS, PEBP1, PDCD1, PRKAA1, PRKAA2, PRKAB1, PSMD10, PTPRJ,
PXN, ROCK1, S100A9, CCL2, SDC1, SGK1, SNCG, FSCN1, SRC, ST13, TAGLN, TFAM, THAS, TMSB4X, TP53BP1, UGT1A, XRCC2, TKTL1, AXIN1, FZD7, SPOP, GGH, BCL10, EXO1, NHERF1,
AIM2, GDF15, AKAP12, AKR1A1, CIB1, PPARGC1A, SUB1, KLRK1, KDM1A, DKK4, SGSM3, SLCO1B3, IL22, ANGPTL4, IL23A, TUG1, CEMIP, DANCR, CIP2A, NDRG4, FSD1, VANGL1, FSD1L, HAVCR2, CASC2,
MIR137, MIR142, MIR185, MIR193A, MIR204, MIR211, MIR222, MIR451A, MIR455, MIR873, MIR760, CCAT1, KLRC4-KLRK1, CCAT2, ADH1B, ADH1C, PARP1, AFP, AGER, AGT, AKT2, ALCAM, APAF1, BIRC3, STS,
BCL2L1, BCL9, BLM, BSG, KLF5, BUB1, CCKBR, CDK2, CEBPB, CHEK1, CLU, CCR6, CRY2, CRYAB, CSE1L, CCN2, CYP19A1, CD55, DDX3X, DHFR, DNMT3A, DRD2, EFNA1, EGR1, EPAS1,
EPHA3, EPHB3, ERBB4, F2RL1, F3, FGF7, FGFR2, FOXF1, FOXC1, GATA2, GHR, GJA1, GLS, GPX1, HDAC1, HDGF, HLA-E, HSPB1, ILK, IDO1, ITGA5, CD82, KCNH2, KIT, KPNA2,
LOXL2, MAX, MDK, MDM4, MPO, MST1, MT-CO1, MYCN, CEACAM6, NBN, NFKBIA, NHS, NTHL1, SERPINF1, PGF, PGR, SERPINA1, KLK6, PTBP1, RAB1A, REN, RFC1, RNASE3, ROS1, RPS6KB1,
SAT1, CCL5, ST6GAL1, SLC1A5, SMARCA4, TRIM21, STAT5A, STAT5B, TSPAN8, TNFRSF1B, TOP1, TXN, NR1H2, UVRAG, XRCC4, SMC1A, ARID1A, PIK3R3, IFITM1, STC2, TP63, SOCS1, IRS2, TNFRSF10B, SQSTM1,
MBD4, CLDN2, MTA1, XPR1, KL, ATG5, PTGES, ZEB2, GAB2, KLF2, OLFM4, KHDRBS1, ANGPTL2, LATS2, SETD2, PLCE1, GDE1, TMEM8B, RETREG1, CYP2W1, MEG3, CHFR, KDM3A, STK31, AKR1B10,
HACE1, PCDH10, CXCL16, GOLPH3, VTCN1, PDCD1LG2, RHBDD1, ATAD1, CYTOR, CTHRC1, DDX53, MIR100, MIR125A, MIR18A, MIR181A2, MIR197, MIR19A, MIR221, MIR301A, MIR32, MIR320A, MIR96, MIR330, MIR340, MIR429,
MIR363, MIR490, MIR483, MIR532, MIR590, MIR622, MIR543, CASC11, PANDAR, ACVR2A, ADM, ANGPT2, ANXA2, ANXA5, AQP8, ARSA, BAG1, BDNF, BMP2, BNIP3, CA9, CASP9, RUNX2, RUNX1, CBR1,
CCK, CCNB1, CD28, CD34, CD36, CD40, CD47, CDA, CDH13, CDK9, CDKN1C, CDKN2B, CDO1, CCR5, COMT, CPE, CPOX, CPT1A, CRY1, CSF2, CTSD, CYP2B6, DACH1, DAP, DCN,
DDX5, DUSP2, DVL2, E2F4, CTTN, ENG, EPHA1, EPHB6, ERCC4, ESRRA, ETV4, FGFR1, FGFR3, FHL2, FOXD1, FOXE1, FOXO1, FOLH1, FPGS, FRZB, GATA6, GNAS, GTF2H1, GUCA2A, H2AX,
HMGCR, HMGCS2, NR4A1, HNRNPC, HOXB9, HP, HES1, HSF1, HSPA9, HTC2, IDH1, IFNA1, IFNA13, IGFBP2, IGFBP4, IL7, CXCR2, ING2, ITGA2, ITGAV, ITGB2, ITGB3, KRT8, KRT19, L1CAM,
LAG3, LASP1, LDHB, LEPR, LPA, LUM, TACSTD2, MCL1, MME, MMP14, MUC5AC, MYB, MYOD1, NF2, NOS2, OGN, PAEP, REG3A, PAX6, PBX3, PDGFRB, PDK1, PDPK1, PIM1, PITX2,
PLG, POLB, PON1, PTPA, KLK10, PTK7, PTPRC, PVR, RARRES2, REG1A, ROBO1, RPE65, RRM2, CXCL11, CXCL5, SEMA3F, SET, SLC6A4, SLC19A1, SNAI2, HLTF, SOAT1, SOD1, SOX4, SPINT1,
SREBF1, STC1, SYK, ADAM17, MAP3K7, TCF7, TCF12, NR2F2, TFDP1, TFF2, TFRC, THBS2, TK1, TLR3, TNFAIP3, TPI1, VIP, WEE1, WNT11, XBP1, XPA, ZNF148, TUSC3, CDK2AP1, CUL4A,
IRS4, PPM1D, ABCC3, RIPK1, FADD, IQGAP1, HDAC3, PER2, HSPB3, SELENBP1, SLC16A4, SLC16A3, HGS, LPAR2, ADGRG1, SOCS6, COX5A, HDAC9, MTSS1, MELK, DLEC1, NR1I3, HNRNPDL, UBA2, HUWE1,
TRAP1, TRIM13, GDF11, GPA33, TUBB3, DLC1, HOXB13, AGR2, MRPL28, IGF2BP2, PLK2, PPP1R13L, ADAM28, BTG3, CKAP4, COPS5, KIF2C, UBE2C, FILIP1L, SIRT2, DKK1, KDM4B, TNIK, ATG4B, BRD4,
POFUT1, SLC39A14, NUP62, LRIG1, CHD5, STEAP1, NOX1, DKK3, SLCO4A1, NOB1, NXT1, PYCARD, ABHD5, DCTN4, LEF1, AZIN1, NLK, TLR9, UGT1A10, UGT1A8, UGT1A4, ESRP1, BANP, ANO1, ZNF654,
NLRP2, DHX32, PBK, RETN, ACKR3, PNPLA2, SALL4, ANKRD36B, TRIB3, ZNF410, IL21, DEPTOR, FTO, ADIPOR2, TBL1XR1, COL18A1, SESN2, REG4, ANTXR1, KISS1R, FMNL2, ARL11, GATA5, PRIMA1, FEZF1-AS1,
RASSF6, FOXK1, TUSC7, HOXA-AS2, SNHG15, TFAP2E, RSPO2, MIRLET7E, MIR122, MIR130A, MIR141, MIR15A, MIR191, MIR192, MIR198, MIR199A1, MIR199A2, MIR19B1, MIR216A, MIR217, MIR223, MIR23B, MIR26B, MIR30B, MIR33A,
MIR34C, MIR7-1, MIR7-2, MIR7-3, MIR93, MIR338, MIR339, MIR342, MIR372, MIR373, MIR196B, MIR382, MIR424, MIR449A, MIR362, MIR433, MIR491, MIR202, MIR494, MIR519D, MIR506, RASSF10, MIR582, MIR592, MIR608,
MIR630, CASC8, MIR769, HPP1, MIR216B, GAEC1, SLCO4A1-AS1, MIR1290, MIR761, HOTTIP, SNHG16, COMETT, BLACAT1, PRNCR1, CDR1-AS, SNHG14, H3P9, AANAT, ABCA4, ABL1, ASIC2, ACTN4, ACYP2, AHR, AHSG,
ANXA3, APOD, APRT, RHOA, BMAL1, ARR3, ATP5PF, ATP6V0C, AZGP1, BAAT, BACH1, BCAT1, BCR, BCYRN1, CEACAM1, CXCR5, BMP7, KLF9, BTF3, BUB1B, VPS51, CAD, CAPN2, CAPS, CASP2,
CASP7, CAT, CBS, CCND2, CD9, CD86, CD40LG, ADGRE5, CDH17, CDKN3, CENPA, CLCA1, CLN3, CCR7, COL1A1, COL11A2, MAP3K8, CLDN4, CREBBP, CRIP1, CRIP2, CRMP1, CSF1, CSK, VCAN,
CTSB, CTSK, CXADR, CYP2A6, CYP2C19, CYP3A4, CYP3A5, CYP7A1, CYP17A1, CYP27B1, BRINP1, GSDME, DMBT1, SARDH, DPEP1, ATN1, DSC2, DSC3, DUSP4, E2F5, ECT2, EDNRA, EDNRB, EEF1B2P2, MEGF8,
EIF4E, EIF4EBP1, ELAVL1, EMX2, ENO1, EPHA7, EPO, EYA4, ERCC6, ETS1, F7, F9, FABP2, FBLN1, FBN1, EFEMP1, FCGR3A, FCGRT, FEN1, FES, FGF13, FOXF2, FLT3, FUT6, G6PD,
GAS1, GATA1, GEM, GFI1, GHSR, GJB2, GLUD1, GPI, UTS2R, GRN, GRP, GSR, GSTM3, GTF2B, GUCA2B, GZMB, HGD, HK2, HLA-C, HMGA1, HOXA9, HOXB7, HOXB8, HSPA1A, HSPA1B,
HSPA2, HSPB2, HSP90AB1, IFNAR1, IFNB1, IL11, FOXK2, INPPL1, EIF3E, IRF1, IRF2, ITGA3, ITGAE, ITGAL, JAK1, KIR3DL1, KIF22, LAMA5, RPSA, LCP1, LCT, LIMK2, LTA, CYP4F3, TM4SF1,
MARCKS, MAD2L1, MBL2, MC4R, MCM2, MECP2, MEIS2, MEP1A, MFAP1, MFGE8, MELTF, MGP, MIF, CXCL9, MKI67, MMP8, MMP11, MMP12, MST1R, MSX1, MT1G, NUDT1, TRIM37, MYH11, NCAM1,
NUCLEOLIN, NEDD4, NEDD9, NEO1, NEUROD1, NEUROG1, NFATC2, NOTCH2, NOTCH4, CCN3, NPC1, YBX1, NT5E, NTRK2, ROR1, ROR2, NUP88, NR4A2, TNFRSF11B, OTX1, PCYT1A, PECAM1, PER1, PIK3R1, PLA2G1B,
PLAUR, PLCL1, PLD2, PLS3, PPARA, PPP1R1A, PRKAR1A, PRKDC, MAPK9, PRL, PRPS1, LGMN, RELN, PSMA7, PSMD4, PSPH, TAS2R38, PTCH1, PTK2, PTPN1, PTPN11, PTPN13, PTX3, RAB27B, RAD21,
MOK, RARA, RARG, PLAAT4, RASA1, RBL2, RELA, RNASEL, RNF6, RPLP0, RPS24, RPS27, RRM1, S100A10, SCD, CCL21, CCL22, SELE, SELP, SELENOP, MAP2K4, SRSF3, SRSF6, SHMT1, SKI,
SLCO2A1, SLC22A3, SLC22A5, SNCA, SPG7, SPOCK1, SRI, SRY, SSRP1, STAT6, STIM1, SYT1, TAP1, TBX1, TAFAZZIN, HNF1A, TCF21, TCN2, TRBV20OR9-2, TDG, TEAD1, TEAD4, TEK, TFCP2, TFF1,
TGFB2, THPO, TOP2A, CRISP2, NR2C2, TRAF6, TRPC5, TTK, UBE2V1, UCHL1, SLC35A2, UGT2B7, UCK2, UMPS, USP4, UPP1, VCAM1, WNT1, WNT5A, WRN, YWHAZ, ZFP36, ZIC1, CNBP, ZNF217,
PRDM2, FZD5, USP7, MLLT10, NCOA4, RASSF7, FOSL1, USP9X, FZD1, MAD1L1, SPARCL1, RECK, DYRK2, CUL1, OGT, KHSRP, CADPS, PDE5A, DYNLL1, TRIM24, FGF18, CES2, NRP1, SOCS2, CCN5,
APLN, PER3, VNN1, F2RL3, SOCS3, LATS1, AIFM1, IL33R, ARHGEF2, BUB3, AURKB, NOLC1, CD163, ITGBL1, LONP1, RASAL2, ADAMTS4, BAG3, RAB3D, NFE2L3, DLGAP5, SETDB1, NUAK1, AKT3, BCL2L11,
SH2B3, GJC1, ARL4C, NAMPT, EBI3, RNF41, MSLN, ABCC4, CDK2AP2, PAK4, CNPY2, TLR6, ANAPC10, MAD2L2, CARM1, KAT5, ATG7, SLC34A2, TXNIP, POSTN, IGF2BP1, PLK4, MTHFD2, HPSE, LILRB1,
LYVE1, CPSF4, BRD8, RALBP1, TOMM34, RAB40B, IL24, RIPK3, ADAMTS5, RPP14, CAPN10, STRAP, AKAP10, DUSP10, KLF12, KLF8, MGLL, IKZF3, PUF60, VASH1, RUFY3, ATF6, RAB3GAP1, USP33, PHLPP2,
SYNE1, DICER1, SIRT4, RIGI, TRIM29, KIF4A, PART1, MTHFD1L, NUPR1, FOXD3, IL37, SRPX2, BHLHE22, RABGEF1, LAMTOR2, HIPK2, UHRF1, SNX10, ADGRE2, NDUFA13, POLR1D, MLXIPL, SH3GLB1, ING4, EGFL7,
NUSAP1, UBR5, HSD17B7, VTA1, SIRT7, SIRT6, HDAC7, SF3B6, WWOX, DDX56, XAF1, TET2, ASPN, USP47, ATG16L1, PRMT6, MRGBP, STYK1, ZNF331, TRPV6, DDX27, RCC2, APOM, SULF2, METTL3,
MUC13, RAD18, PNO1, PARP6, PDXP, TIGAR, GOPC, RTN4, AICDA, RHBDD2, NDRG3, MTA3, XPO5, SEMA6A, CCAR2, HAMP, KMT2C, SAV1, MIIP, PROK2, TMBIM1, ROBO3, NDST4, GORASP1, SMURF2,
SMYD3, CDCP1, CENPH, WNK1, GALNT12, SUV39H2, LIN28A, SLC25A22, NAA40, PEAK1, LINC00472, WDR76, GRHL2, PDGFD, ZKSCAN3, WNT10A, CDCA3, SOX7, TRAPPC9, ARB2A, MAGT1, NLRC5, PROK1, DOT1L, SPZ1,
BEX2, FOXD2-AS1, RSPO3, RPPH1, SLFN11, HNRNPLL, CAVIN3, AZIN2, TMEM54, BUD23, LMTK3, MYSM1, LRG1, TWIST2, PARD3B, ZG16B, GALM, AMER1, UPRT, CACUL1, PIWIL4, E2F7, PDIK1L, PLB1, DPPA2,
DAB2IP, SBDSP1, ADAMTS15, BICDL3P, PRSS55, ZEB1-AS1, TINCR, FBXL19-AS1, DLX6-AS1, VWA2, C12orf75, C2orf68, LIN28B, BCAR4, GTF2H5, MIRLET7B, MIR107, MIR10A, MIR1-1, MIR130B, MIR132, MIR136, MIR152, MIR154, MIR15B,
MIR186, MIR187, MIR200A, MIR205, MIR210, MIR212, MIR25, MIR27B, MIR296, PIM3, XRCC6P5, MIR148B, MIR328, MIR361, MIR383, MIR384, MIR422A, DUXAP10, MIR20B, MIR452, MIR409, MIR485, MIR488, MIR489, MIR511,
MIR146B, MIR505, MIR486-1, PURPL, NORAD, CXADRP1, ZG16, SNHG20, MIR539, MIR544A, MIR487B, HNRNPA1P10, MIR577, MIR598, MIR600, MIR627, MIR629, MIR650, MIR663A, POTEF, MIR766, MIR675, MIR744, MIR942, MIR885,
MIR944, MIR874, LINC01630, MIR1297, MIR1271, MIR1260B, MIR466, MIR3666, LINC01133, HOTAIRM1, PANTR1, CBR3-AS1, MIR4500, SPRY4-IT1, NNT-AS1, PCAT1, FOXP4-AS1, ROR1-AS1, MIR6803, GHET1, CERNA3, H3P8, ABCA1, ABCF1, ACAA1,
ACACB, ACAT1, ACLY, ACR, ACO2, ACP5, ACP3, ACVRL1, ACY1, ADAM10, ADAR, ADARB1, ADCY1, ADD1, ADK, ADORA1, ADRA1B, ADRA1A, ADRA2B, ADRB2, ADRB3, AEBP1, AGRP, APLNR, ALDH1A3,
AKR1B1, ALOX15B, ALPI, ALPP, ERGIC1, BIN1, ANGPT1, ANPEP, ANXA1, ANXA4, ANXA11, ANXA13, APOBEC1, APOC1, APOC3, APP, KLK3, FASLG, SHROOM2, AQP1, AQP6, AQP9, TRIM23, ARG1, RHOB,
ARHGDIA, ARNT, ASL, ASNS, ATF1, ATP2B4, ATP5F1B, ATP5F1C, ATP6V0A1, ATP7B, ATR, ATRX, AVP, AXL, B2M, ADGRB1, BAK1, BCHE, BCL3, BDKRB1, BGN, BID, BMP3, BMP5, BMP6,
BOK, FOXL2, BRS3, BST2, BTG1, TSPO, MPPED2, GAS8-AS1, CA2, CA8, DDR1, CALB2, CALCA, CALD1, CAPN1, CAST, CASP5, CASP6, CASP10, CBFB, CCNA2, CCNC, CCNE1, CCNG2, CD2,
CD14, CD33, ENTPD5, CD58, CD68, CDC5L, SEPTIN7, CDC6, CDC25C, CDC27, CDH3, CDH12, CDK5, CDK6, CDK7, CDKN2D, CEBPD, CTSC, CFTR, CHD4, CHIT1, CHRNA7, CHUK, CKB, CISH,
CLC, TPP1, CMA1, CCR1, CCR4, ABCC2, PLK3, CNN3, COL1A2, COL5A2, COL6A3, COL10A1, COL11A1, SLC31A1, CLDN3, CPM, CPT2, CRAT, CRHR2, CRX, CRYGC, CSF3, CSN2, CSNK1D, CSNK1E,
CSRP1, CSTB, CTAG1B, CTBP1, CTNNA1, CTNNA1P1, CTNND1, CTNND2, CTSL, CTSZ, CYBA, CYP51A1, DAB1, DGKG, DAPK1, DAXX, DDB2, AKR1C1, GADD45A, DDX1, DDX6, DEFA6, DEFB1, DES, TIMM8A,
DHODH, DIAPH1, DNASE1, TRDMT1, DOCK2, DOK1, DPH1, DPYSL2, DUSP5, DVL1, ECE1, ECM1, LPAR1, EDN1, EDN3, EEF1A1, EEF1G, EFNB1, EFNB2, MEGF6, EIF4A1, EIF4G1, ELF3, ELK3, ENPEP,
EP300, DMTN, EPHA4, EPHA8, EPHB1, STX2, NR2F6, ERCC3, ERG, ERN1, ESRRB, ETV5, ETV6, MECOM, EWSR1, EXTL3, EYA1, F2, F5, F13A1, FAAH, FABP4, FABP1, FABP5, FANCA,
ACSL4, FAH, FAT1, FBN2, FGF4, FGF8, FGF9, FGF10, FGR, VEGFD, FOXD4, FOXJ1, FOXC2, FLII, FLNA, FLOT2, FLT3LG, FMO3, FMO5, FOLR2, FPR1, CENPI, FTH1, FTL, FUCA1,
FUT4, FUT8, GAB1, GABBR1, GABRA1, GALR1, GALNT3, GAPDH, GATA4, GBP1, GBP2, GCG, GCNT1, GDF1, MSTN, GFAP, B4GALT1, GHRHR, GIP, GLB1, GCLC, GCLM, GLI2, GLI3, GLO1,
GLP1R, GMDS, GML, GOLGA2, GOT1, GOT2, GP2, GPC1, GPR4, PRLHR, GPR31, FFAR1, GPR42, GPX2, GPX3, GPX4, GRB2, CXCL3, GRPR, GSTA2, GSTA4, GSTT2, BRF1, HADHB, HDC,
HIC1, HINT1, HK1, HK3, MNX1, HLA-DOA, HLA-DQB1, HLA-DRB4, HLA-F, HMGB3, HMMR, FOXA1, FOXA2, ONECUT1, HNRNPD, HNRNPK, HOXA@, HOXA4, HOXA5, HOXA6, HOXA10, HOXD8, HOXD10, HOXD13, HPX,
HRH1, HRG, HRH2, PRMT1, HSD11B1, HSD11B2, HSD17B1, HSD17B2, HSD17B4, HSF4, HSP90AA2P, HSPG2, HTR1D, HYAL1, IAPP, MRPL58, IDH2, IDUA, IFNA2, IGFBP1, IGFBP6, IGKC, IHH, IKBKB, IL2RB,
IL2RG, IL4R, IL6R, IL7R, CXCR1, IL9, IL10RA, IL12A, IL12B, IL13RA2, IL15, IL16, ILF3, IMPDH2, INCENP, INPP1, INSRR, PDX1, IRAK2, IREB2, IRF3, IRF4, IRF7, ITGA2B, ITGA4,
ITGAM, ITGB4, EIF6, ITGB8, ITPR3, JAG2, ANOS1, KCNA5, KCNMA1, KCNN4, KIF2A, KLK1, KLRC1, KNG1, KIF11, KPNA3, IPO5, KRT5, KRT7, KRT18, LAMA2, LAMB1, LAMC1, LAMP1, LAMC2,
LBP, LBR, LDHA, LDLR, LECT2, LGALS1, LGALS9, LIFR, LIG3, LIG4, LIMK1, LIPC, LLGL1, LMNA, LMO1, LMO2, LPP, LRP1, LTA4H, LTBP2, BCAM, MXD1, SMAD1, SMAD5, MAFG,
MAGEA3, MANBA, MARK1, MAS1, MDFI, MEF2C, MEIS1, MAP3K1, RAB8A, MEN1, SCGB2A1, KITLG, MICB, MIP, MLN, MAP3K11, MMP15, MMP19, MNAT1, CD200, MPL, MPP3, CITED1, MSI1, MSMB,
MSX2, MT1X, MTTP, MUC3A, MUC6, MMUT, MVD, MXI1, MYCL, MYH6, MYO1A, MYO5B, MYO6, MYO10, PPP1R12B, HNRNPM, NCF4, NCK1, NDN, COXFA4, NFATC3, NFIB, NFIL3, NFYB, NGFR,
NIT1, NME3, NNMT, NONO, NOS1, CNOT3, NOTCH3, NPAS2, NPR3, NPTX2, NTRK3, DDR2, NUCB2, NUP98, OLR1, SLC67A1, P2RX7, PRDX1, SERPINB2, PAM, PAWR, PCBP1, PCK1, PDE2A, PDE4B,
PDGFA, PDGFRA, PDK4, PF4, PFDN1, PFDN4, PFKFB3, PFN1, CDK14, PGK1, ABCB4, SLC25A3, PHF2, PHKB, PI3, SERPINB5, SERPINB9, SERPINI1, PIGF, PIN1, PITX1, PKD1, PKD2, PKLR, PKHD1,
PLA2G2A, PLAGL1, PLCG1, PLD1, FXYD1, FXYD3, PLOD1, PLOD2, PLSCR1, PLXNA1, PMAIP1, PML, PMS1, PRRX1, SEPTIN4, PODXL, POLG, POLR2A, POLR2F, MED1, PPBP, PPIA, PPIB, PPL, PPP1CA,
PPP1R3A, PPP1R8, PPP2CA, PPP2R1B, PPP2R2A, PPP2R2B, PPP2R5E, PPY, SRGN, PRKCA, PRKCB, PRKD1, MAPK7, MAPK13, MAP2K2, MAP2K3, MAP2K5, PRODH, WNK3, KLK7, HTRA1, PSMB8, PYY, PSMC2, PSMD7,
PTGDR, PTGDS, PTGER2, PTGER4, PTGIS, PTH, PTHLH, PTMA, PTPN3, PTPN4, PTPN6, PTPN9, PTPN12, PTPRG, PTPRK, PTPRO, PTPRZ1, PTS, NECTIN1, RAB5A, RAB27A, RAD51C, RAD51D, RAD52, RANBP2,
RAP1A, RAP1GAP, RAP2B, RASA2, RASGRF1, RASGRF2, ARID4A, RBBP6, RBBP8, RBM3, RBP4, RCN2, OPN1LW, REG1B, RENBP, UPF1, REST, RFC4, TRIM27, RGS2, RGS16, RHO, RNASE1, BRD2, RNH1,
SNORD15A, RORA, RORB, RORC, RP1, RPGR, RPA1, RPL7A, RPL9, RPL10, RPL11, RPL17, RPL18, RPL19, RPL22, RPL29, RPS6, RPS6KA3, RPS6KB2, RPS7, RPS15A, RRBP1, RXRA, SORT1, S100A11,
SERPINB3, SCN1A, SCN10A, SRL, CCL1, CCL4, CCL7, CCL11, CCL15, CCL19, CCL24, SDHB, SEMG1, SRSF1, SCG5, SH3GL3, SHBG, SHH, SHMT2, SIM2, SIPA1, SLC1A2, SLC2A3, SLC4A1, SLC5A2,
SLC6A2, SLC6A6, SLC7A1, SLC7A2, SLC10A2, SLC16A1, SLC25A1, SLC22A4, SMARCA1, SMARCB1, SMARCC1, SMO, SMS, SNX1, SOS1, SOX15, SOX12, SP1, SPINK1, SPP2, SPTA1, SPTAN1, SRPK1, SSBP1, ITPRID2,
SSR1, SSTR4, SSX2, ST14, STAT2, STAT4, STATH, STAU1, STK4, AURKC, STX1A, STXBP1, STYX, SUPT4H1, SUV39H1, SYP, TAC1, TAP2, TAPBP, TAT, TBL1X, HNF1B, TCF3, TCP1, PPP1R11,
CRIPTO, TERC, TERF1, TFAP2C, TFAP4, TFPI, TGFA, TGFB1I1, THBS4, TIE1, NKX2-1, TLE4, TLR5, TNFRSF1A, TNNT1, TNS1, TOP2B, TP53BP2, TPBG, TPD52, TPM1, TPM2, TPM3, TPO, TPT1,
TRAF5, HSP90B2P, TRIO, TSC1, TSC2, TTF1, TULP3, TNFRSF4, TYK2, TYRO3, TYRP1, UBE2I, UBE2N, UCP1, UGT2B15, UGT2B17, UQCRB, UQCRC2, UQCRFS1, UROD, USF2, USP1, UTRN, VASP, VCP,
VDAC1, VLDLR, TRPV1, VWF, WIPF1, EIF4H, LAT2, NSD2, WNT6, WNT2B, WT1, XBP1P1, XDH, XPO1, XRCC5, YWHAE, ZAP70, ZFX, ZIC2, MZF1, TRIM25, MEMO1, SCLC1, MAPKAPK3, REEP5,
DEK, SLC39A7, TFEB, FZD3, ST7, PSCA, CCDC6, SHOC2, PDHX, MFAP5, FXR1, GPR68, TCL1A, ANP32A, SLC7A5, SLC14A2, MIA, MLRL, TAM, USP11, NAA10, CDC7, EOMES, FZD4, FZD6,
H3C1, H3C4, H3C3, H3C6, H3C11, H3C8, H3C12, H3C10, H3C2, PLA2G10, UXT, ANXA9, SNHG3, LTBP4, NR0B2, CUL4B, TPST1, MMP23B, MMP23A, CST7, BARX2, APOL1, CDK10, DENR, MKNK1,
AKR7A2, AOC3, NUMB, EIF3G, EIF3H, PEA15, HYAL2, GALNT4, B3GALT4, EED, ADAM19, GPAA1, TNFSF14, TNFSF13, TNFSF9, ADAM23, PABPC4, TNFRSF14, TNFRSF6B, TNFRSF11A, IL18R1, CDKL1, INPP4B, CCN6, CCN4,
KSR1, TSC22D1, KAT2B, AKAP4, LDB1, SYNJ2, ARHGEF7, FUBP1, CPNE3, CACNA1G, FOXH1, BTRC, H3C7, WASL, NOL3, TM4SF5, PKD2L1, SPAG9, ARTN, GPRC5A, PRC1, SYT7, ANGPTL1, PKMYT1, SART1,
USP2, RGN, MTMR7, NMI, ATG12, PDCD5, SLC28A2, FIBP, COX7A2L, OSMR, SLC16A7, LRRFIP1, IL32, GCNT3, AIMP1, MFHAS1, STK17B, STK17A, CYTH2, COPB2, GPR55, TRIP13, B4GALT6, B4GALT5, TCEAL1,
SLIT2, PPIG, KIF3B, ZFYVE9, TM9SF2, TGFBRAP1, SELENOF, TJP2, CYP7B1, MYLKP1, NCR1, GSTO1, MAP4K4, EIF2AK3, TBX4, RPH3AL, PAGE4, ADAMTS3, TBPL1, BAG4, GMFG, EI24, CXCL14, GTF2IRD1, RBM39,
KIF20B, PRDX6, RIN1, RNF7, KLK4, RGS6, CLCA2, VGLL4, BZW1, SEMA3E, TOX, RASSF2, EIF4A3, TOMM20, SCRN1, RNF40, TSC22D2, RB1CC1, SPATA2, TRIM14, FAM30A, MFAP3L, MAGI2, TRIM66, UBAP2L,
KBTBD11, MFN2, KIF14, ARHGAP25, WDR1, HS3ST2, USP3, SLC23A2, FGF19, TNFSF15, MED12, NUP153, CCS, THOC1, PTBP3, ABI1, TANK, PDCD6IP, TROAP, PIGK, RANBP9, DNAJB6, SMC4, ABCC5, ABCB6,
DNM1L, NR1H3, MUC12, PTPRU, RAD50, KIF20A, HIPK3, RASGRP1, BCAP31, AKAP9, ABI2, TRIM28, ATP6AP2, SLC25A13, TXNDC9, PSME3, CD96, NBR2, RABEPK, IRX5, STUB1, STAG1, SIGMAR1, SF3A1, APC2,
DLEU1, LANCL1, TUBB4B, NOD1, RACK1, PIAS3, ST3GAL6, IFITM3, SPON2, VAV3, HAX1, TIMM44, CAP1, STK25, NCOA2, NEBL, ANP32B, HTATIP2, CCT2, SCGN, SLCO1B1, PAICS, PDLIM5, PDPN, NPRL2,
CXCR6, CTCF, CD226, TNFSF13B, EBP, FUT9, USP39, POLD3, POLQ, OGA, SIX2, RAI2, MASP2, GIPC1, NES, KDM5B, IQGAP2, VAMP5, WASF3, UTP14A, PDE10A, POLR1G, CYP46A1, FGL2, MALT1,
JTB, MAGED2, EHMT2, ERP29, MLLT11, STIP1, EBNA1BP2, FERMT2, COPS6, MAPRE2, METAP2, IMMT, LILRB4, ATF7, TENT4A, ADRM1, WWP1, TRIM31, TRIOBP, ESM1, DIDO1, WDR5, ADAMTS13, PRDM5, CD160,
CDC37, PLAAT3, POPDC1, CORO1A, NUDT6, NUDT5, CELF3, ANXA10, KLK8, FZD10, IRAK3, TREX2, GALNT6, GALNT5, RASSF8, PADI2, SLC6A14, PHB2, CBX3, U2AF2, CLCA4, RAB11FIP2, CPEB3, NTNG1, CHSY1,
MORC2, DIS3, CARD8, FAN1, RALY, CD93, MAPRE1, SEPHS1, RPIA, TPX2, SPEN, PALLD, NMNAT2, ZNF609, MYCBP2, KDM4C, SPART, PHF8, KDM6B, MPRIP, ARL6IP1, RRS1, SULF1, NBEAL2, PHLPP1,
PACS2, ATP11A, ANKRD12, ICOSLG, TRIM2, TTC28, ARHGEF12, LARP1, ADNP, SIRT5, SIRT3, NOMO1, ABCB10, ETHE1, SEC11A, PES1, SUZ12, SPIDR, SRRM2, DNPEP, RASD2, LPAR3, PADI4, PDSS1, PATZ1,
AMACR, DAPK2, PLA2G15, TMEFF2, CADM1, IL17RA, FJX1, CBY1, RAD54B, CIZ1, SPDEF, BAMBI, TNFAIP8, ARIH1, MTO1, ASF1A, PARM1, BRMS1, CHRDL2, TMEM158, POT1, WWTR1, SAMHD1, EGFL6, KRT23,
SETBP1, LRIT1, INTS1, DGCR5, FBXL3, ARL5A, HIBCH, VPS33B, HAVCR1, SNORD44, PELP1, SND1, NSG1, FOXP1, B3GAT1, CACYBP, DKK2, PALD1, AGO2, NAAA, SIGLEC9, IL17C, IL17B, PCDH17, SPINK4,
RBMS3, RPS6KA6, UBE2S, POLL, TMEM97, MCAT, DESI1, EML4, SLCO3A1, IGHD1-14, TRIB2, GIT1, BZW2, MCTS1, DBNL, KLF15, ATAD2, CPS1-IT1, TMEM208, BRD7, RACGAP1, CARD10, PARVB, CYP2S1, GRHL1,
CNOT7, EEF2K, RMC1, HILPDA, SLC25A24, PSAT1, OBP2A, TBX21, SPANXA1, SOX8, SOCS7, STOML2, KLK12, RRM2B, PLA2G3, NOX4, PNPLA8, ASAP1, TAS2R16, TAS2R14, F11R, TRAT1, ASCC1, DESI2, RPS27L,
GAL, MECR, LACTB2, IRAK4, INSIG2, LINC00328, CKLF, CPA4, IGF2-AS, GLTP, KLF3, MAPKAPK5-AS1, GOLM1, TLR7, CD320, KCNK9, TLR8, THEM6, DACT1, ZBTB7A, UCHL5, COMMD10, POLK, SNX9, EVL,
NAT8B, ISYNA1, NELFCD, DTL, NCKIPSD, ANAPC11, ACKR4, RASD1, ASB4, TPPP3, CPSF3, ACSL5, CYB5R1, RAB23, CMPK1, GHRL, ARID4B, RTEL1, MAP3K20, SIX4, GALNT7, BCL11A, IL17D, SHC3, CDHR5,
SLC37A1, DCUN1D1, ERRFI1, TREM2, TREM1, CYTL1, MIEF1, RNF216, CHPF2, UGT2B28, PCDH18, EXOSC4, ROBO4, DLL4, EGLN1, PAF1, CRLS1, EPDR1, FBLIM1, RNF111, AHI1, ERCC6L, TRPM7, NXPE4, SYTL2,
SLC66A1, CASZ1, FOCAD, YTHDF1, LPCAT2, ODAM, CT55, PINX1, TESC, SLC52A1, FEZF2, KIF26B, PIWIL2, TRIM68, APPL2, MAP1S, DPPA4, MOB1A, SLC38A7, STEAP3, PACC1, PSPC1, IMP3, VPS53, CHDH,
TMEM176A, LGR4, HES6, TNFRSF19, MACROH2A2, BATF3, ENOSF1, UBE2Q1, ITLN1, TENT5A, OTUB1, HIF1AN, KDM4D, CCDC88A, TENM3, CEP72, BTBD7, ENAH, OGDHL, H2AJ, TDP1, ST6GALNAC1, PAG1, ARHGAP15, USE1,
WSB2, CMAS, MYDGF, PCDHGA7, PCDHA@, RNF20, LTB4R2, CTPS2, CHST7, TMPRSS4, AKIP1, JPH1, SLC2A4RG, SPHK2, DPYSL5, ANKS1B, COXFA4L2, EXOSC5, PMEPA1, BMAL2, DUSP22, ADAMTS9, CIAPIN1, PCBP4, KNL1,
CD248, PLXDC1, CD177, SCYL3, SLURP1, ZNFX1, ADAMTSL3, GFOD3P, LYRM2, SMAGP, CBX8, RAB22A, BIRC6, PPM1H, SLC12A5, CRACD, ARID1B, KIDINS220, MIB1, ZNF398, TRMT9B, SLAIN2, STIM2, ZBTB2, USP28,
SEMA4G, EPG5, SCUBE2, MUC3B, RPRD1B, LY6G6D, NTN4, GNB4, LGR6, APOBEC3G, BRCA3, RINT1, FKBP10, HEATR6, SLC17A9, PRDM14, FN3K, CARD9, PDLIM2, RHBDF1, NOC3L, SOX17, HHIP, DCLRE1C, ANAPC1,
NUCKS1, TNS3, GINS3, USP46, RTN4R, MARCKSL1, UBE2Z, ZSCAN18, CUEDC2, GGCT, TRPM8, DSCC1, RNF26, MAPKAP1, MMP28, DHRS11, TTPAL, CORO7, SAP130, GALNT14, FAT4, RIOX1, CARF, SHCBP1, HAND2-AS1,
EHMT1, NHEJ1, SLC68A1, CYBRD1, WLS, STN1, ESRP2, WWC2, ZNF703, HKDC1, CHD9, RUNX1-IT1, CDK5RAP3, MED28, CPEB4, CXXC4, WDR82, SRCIN1, DDHD1, LNPK, EGFL8, HM13, GDPD5, TXNDC5, ACTL8,
NECTIN4, SACK1D, MAP1LC3B, VMP1, ADAMTS12, TLR10, NETO2, RNF146, SPRY4, RAB1B, TCF7L1, JAM3, NRIP2, CRISPLD2, ATG10, BRIP1, TMPRSS13, WDR54, RNASEH2C, LOXL4, MINDY4, FLYWCH1, ECRG4, ACRBP, HOPX,
MRPL43, SNORD35B, MAK16, LCS1, IL38, HYCC1, PPP1R9B, MYO18B, LINC00467, C19orf48P, POLR2J4, MIR503HG, TRIM52, RIOX2, TMEM25, ORAI1, ATOH8, MAEL, TNS4, NUDCD1, AJUBA, SNHG7, SNHG12, LGALS12, SNORD14B,
SNORD14C, SNORD14D, SNORD14E, NKD1, NKD2, RHPN2, ZNF518B, SCIN, WNT3A, LMLN, NAV3, NAV2, ABCC10, SLC25A21, SAPCD2, PHLDB2, BMF, STARD13, LINC00473, CCDC34, TRIM47, CABLES1, TIMD4, MTG1, MILIP,
OTOP2, DNER, UBE2Q2, DMKN, NAPRT, TTYH2, MUC16, EGLN2, EGLN3, PRRT2, SLC46A1, TXNRD3, TIRAP, MIR155HG, PKD1L2, CSMD2, CSMD3, SORCS1, UHRF2, ALPK2, LRRC3B, PHACTR3, BORCS5, MMP21, GSTO2,
SLC36A4, CYP2R1, POU2AF3, SPIC, DORIP1, CCDC43, GJD3, TIPE1, HSPB6, ANKLE1, KLF17, IQGAP3, NAXE, SNHG11, PROKR2, ZNF280A, TMEM207, CPEB2, AASDH, MUCL3, CLDN23, ADHFE1, RNF183, PASD1, ACTRT1,
MUC17, S100A16, GCNT7, TRPM6, ROMO1, STK35, VTI1A, EIF5AL1, ZFP90, CMTM4, CMTM2, ZNF785, NOTUM, CCBE1, LYPD4, DACT3, ZDHHC8BP, SATB2-AS1, ARL6IP6, SGO1, PAQR3, SHISA3, AGR3, PEBP4, CDCA2,
ESCO2, NKX2-3, SLC35G1, TAMALIN, FITM1, DNAAF4, CITED4, SASS6, FAM171B, ADGRA3, SGMS2, MIER3, ADAMTS18, IMMP1L, NLRC3, DAND5, TXLNA, CRYGEP, RPL22L1, TRIM65, MED19, ENKUR, UNC5B, MPEG1, CBY2,
HEPACAM, RNF152, JMJD1C, ADGRF5, HOXA11-AS, THSD7A, VSTM2A, LNX2, SEMA3D, SPDYA, CTAG1A, IL27, TMEM9, RICTOR, YTHDF3, MCM9, LPCAT4, LINC00957, CT47A11, TCERG1L, ARHGAP30, TAB3, LY6G6F, HSPA12A, COPD,
HCA1, SELENOH, H19, BCL9L, B4GALNT3, HNF1A-AS1, EWSAT1, CISD3, LYPD5, ZFP82, RSPO1, RPL34-DT, RGMB, LINC00996, SACK1H, FIRRE, TRIM59, JMJD8, ARMH1, MAP3K20-AS1, GADL1, STING1, ABCB5, RFPL4A, HSD17B13,
ACTBL2, ZFP57, PWAR4, GEN1, LINC00265, ZACN, PTPRQ, MIA3, USP17L2, SNHG5, PEDS1, PEDS1-UBE2V1, ACF, C10orf143, KMT5A, SNHG17, FEZF1, FLT1P1, MIR100HG, GSEC, ST20, LINC00668, HAGLR, MIRLET7D, MIRLET7I,
MIR103A2, MIR125B1, MIR133A2, MIR134, MIR153-1, MIR181C, MIR184, MIR188, MIR190A, MIR196A1, MIR196A2, MIR199B, MIR24-1, MIR24-2, MIR28, MIR29C, MIR302A, MIR30E, MIR98, MIR99A, MIR99B, EIF2AK4, TRIM67, MIAT, MIR302C,
MIR323A, MIR324, MIR326, MIR331, MIR335, MIR337, MIR345, MIR369, POTEE, SUMO1P3, MIR376A1, MIR423, MIR425, DUXAP9, MIR4435-2HG, MIR31HG, MIR18B, MIR431, HNP1, MIR495, MIR496, MIR181D, MIR520E, MIR519C, MIR519B,
MIR520B, MIR520G, MIR522, MIR499A, MIR500A, MIR501, MIR502, MIR503, MIR508, SNORA21, MIR484, LINC02912, LEF1-AS1, NR2F2-AS1, PHGR1, H3P16, EIF3J-DT, CT47A7, MIR545, MIR542, SCARNA2, SNORA80E, MIR33B, MIR411, MIR421,
MIR551B, MIR568, MIR574, MIR579, MIR585, MIR587, MIR597, MIR601, MIR603, MIR605, MIR612, MIR618, MIR625, MIR637, MIR646, MIR647, MIR92B, SSX2B, MUC5B, CT47A10, CT47A9, CT47A8, CT47A6, CT47A5, CT47A4,
CT47A3, CT47A2, CT47A1, LINC00460, MEMO1P1, HULC, SPANXA2, CCR2, RGPD2, MIR454, CDKN2B-AS1, SNHG8, ZGLP1, MIR450B, MIR147B, MIR877, MIR374B, MIR935, MIR938, MIR940, MIR708, MIR889, VPS9D1-AS1, KTN1-AS1, KIR2DS2,
UXT-AS1, DIP, LINC02418, TMEM238L, MIR1275, MIR1288, MIR1914, MIR1256, MIR1229, MIR1258, MIR1266, MIR1827, MIR1179, FTX, NCRUPAR, MIR663B, BOK-AS1, ZBED6, MIR4319, MIR3191, MIR514B, MIR4316, MIR4260, MIR4261, MIR4282,
MIR3163, MIR3679, MIR3150B, IQCJ-SCHIP1, GAPLINC, SH3PXD2A-AS1, LINC01672, LINC01234, LINC01354, GIHCG, TTN-AS1, LINC00707, CT47A12, VIM-AS1, RPL17-C18orf32, TMX2-CTNND1, POC1B-GALNT4, MIR4666A, MIR4478, MIR4775, LINC00659, HIF1A-AS2, MIR5191, HEIH, ITIH4-AS1,
FALEC, DLEU7-AS1, LINC00365, STARD13-AS, BANCR, DNAH17-AS1, CA3-AS1, CASC9, CLMAT3, IATPR, MYMX, AK6, MIR6165, MIR6787, MIR6852, MIR6869, MIR6716, MIR6778, MIR6868, LOC102724560, TP53COR1, CASC21, GACAT3, H19-ICR, PERCC1,
FAM3D-AS1, WSPAR, LUADT1, OLA1P2, SNORD138, LOC110283621, LOC110806263, MNS16A, LOC111365171, LOC112543491, NR4A1AS, H3P13, H3P28, H3P47, H3P40
